# cellular developmental process

Organism: Xenopus laevis
Source: Gene Ontology annotations
Aspect: biological process
Further genes annotated only to more specific terms: 401
Evidence codes: IEA electronic annotation

A biological process whose specific outcome is the progression of a cell over time from an initial condition to a later condition.

Genes annotated directly (2):
- prdm1.L (PR domain 1 L homeolog): acts upstream of or within, IEA
- prdm1.S (PR domain 1 S homeolog): acts upstream of or within, IEA

Identifier: GO:0048869
Parent terms: is a cellular process; is a developmental process
Child terms with annotated genes: cell fate specification (27); cell fate determination (1); cell differentiation (403); cell fate commitment (54); cell development (198); cell maturation (18)
